# negative regulation of Arp2/3 complex-mediated actin nucleation

Organism: Canis lupus familiaris
Source: Gene Ontology annotations
Aspect: biological process
Evidence codes: IBA biological aspect of ancestor; IEA electronic annotation

Any process that stops, prevents, or reduces the frequency, rate or extent of actin nucleation mediated by the Arp2/3 complex and interacting proteins.

Genes annotated directly (4):
- DNAI3 (dynein axonemal intermediate chain 3): involved in, IEA
- GMFB (glia maturation factor beta): involved in, IBA; IEA
- GMFG (glia maturation factor gamma): involved in, IEA
- HIP1R (huntingtin interacting protein 1 related): involved in, IEA

Identifier: GO:0034316
Parent terms: is a regulation of Arp2/3 complex-mediated actin nucleation; is a negative regulation of actin nucleation
Regulates: negatively regulates Arp2/3 complex-mediated actin nucleation
